# 3-hydroxyisobutyryl-CoA hydrolase activity

Organism: Aspergillus nidulans FGSC A4
Source: Gene Ontology annotations
Aspect: molecular function
Evidence codes: IBA biological aspect of ancestor; IEA electronic annotation

Catalysis of the reaction: 3-hydroxy-2-methylpropanoyl-CoA + H2O = CoA + 3-hydroxy-2-methylpropanoate.

Genes annotated directly (1):
- ANIA_06844 (mitochondrial 37S ribosomal mS47 domain-containing protein): enables, IBA; IEA

Identifier: GO:0003860
Parent terms: is a short-chain fatty acyl-CoA hydrolase activity
